Organism: Homo sapiens
Source: Harmonizome dataset Pathway Commons Protein-Protein Interactions
Set type: interacting protein
Association: protein-protein associations from low-throughput or high-throughput protein-protein interaction data
Measurement: association by data aggregation

Genes (236):
SERPINB6, TKFC, PIP4K2C, MSN, CAPZB, AGR2, XPO7, GNE, PCNA, CLTCL1, CAND1, EZR, ATP6V1B2, STAT3, UBC, NCKAP1, BABAM2, AP1B1, RAB11B, MYL6, ST13P4, ANXA11, NADSYN1, ARFGEF2, PRTN3,
MYL6B, ACSS2, SUPT16H, DNAAF5, UBE2O, ASAH1, BZW2, AIMP1, COPB2, VPS35, DYNC1H1, PRDX1, FBXO6, SRP68, WDR11, COPS7B, ILF3, DSTN, UBXN1, MAPK3, XPOT, STARD10, COPS4, XPO5, UBQLN1,
CAPZA1, TPT1, COPS7A, COPG1, CASP3, LDHA, ACSL4, CUL2, ARCN1, PLS1, FLNA, ELMO1, GLMN, ZW10, MAPK8, UNC45A, RCC2, STRN3, CAPG, IPO5, PDIA3, ACTN1, EFHD2, COPB1, GAPDH,
COG4, OXSR1, MYO1C, IPO4, PFKFB2, ANXA7, CSE1L, COPA, PLA2G4A, ELANE, RAC1, IQGAP3, MVB12A, ATP6V1H, CYFIP1, ECPAS, PDXK, BZW1, IQGAP2, DNM2, C11orf58, LGALS4, IQGAP1, PLCD3, CES2,
SEC23A, NAP1L1, PPIB, MINPP1, HUWE1, RAB5B, TLN1, MYO1F, CBS, RAC2, COPZ1, ANXA2, RAB11A, ARHGDIB, KIF5B, PRKDC, PYGB, TNPO1, PFKP, G6PD, COPS8, VAC14, TTC39B, FANCI, SRP72,
RACK1, SET, DRG1, PLEK2, TAGLN2, KPNB1, MYH11, STAT1, SPTBN1, COPS2, COPS3, TALDO1, HMGB1, SGTA, COPS6, MAP7, MYO1B, TP53I3, TMPO, BPNT1, GPA33, FUBP1, GDI1, PKM, TRIM28,
CCDC22, FLNB, ENO1, CFL1, MYL12B, PDCD6, COASY, DTYMK, CUL3, MYO6, SEPTIN2, FANCD2, BAG6, DCTN2, MYO1E, CUL4A, KLC4, ACTG1, ACACA, SRP14, ALYREF, FIG4, EXOC4, OLA1, LASP1,
PRKCA, ARF1, TPM3, LAP3, NTPCR, SMG1, PAICS, RAB7A, MROH1, SERBP1, VSNL1, KNTC1, NEDD4, RAB5C, EPB41L2, LTN1, SCP2, COG1, CD9, RAB10, ANPEP, FNTB, SEPTIN7, ESYT1, CAPZA2,
CLTA, XPO1, SEPTIN9, MYH9, PFKM, CLTC, COG6, RSU1, COPS5, PRPS2, GPN1, RAN, ACTB, MYH14, PPP2R1A, PLIN3, PTER, EHD1, MX1, PCBP1, OSBP, COPG2, NPM1, PPIA, SPTAN1,
SNX2, RAD21, FASN, PHGDH, AP3S1, ACTA2, ARRB1, PFKL, FLNC, UBA1, ARHGAP1

Set: SERPINB1
serpin peptidase inhibitor, clade B (ovalbumin), member 1. The protein encoded by this gene is a member of the serpin family of proteinase inhibitors. Members of this family maintain homeostasis by neutralizing overexpressed proteinase activity through their function as suicide substrates. This protein inhibits the neutrophil-derived proteinases neutrophil elastase, cathepsin G, and proteinase-3 and thus protects tissues from damage at inflammatory sites. Alternative splicing results in multiple transcript variants. [provided by RefSeq, Aug 2012] (NCBI Entrez Gene Database, 1992)
Link: http://www.ncbi.nlm.nih.gov/gene/1992
